maintenance of chromatin silencing
Homo sapiens, miEAA, miRPathDB GO Biological process mature

microRNAs (3):
hsa-miR-101-3p, hsa-miR-331-3p, hsa-miR-92a-3p
